GO term: action potential initiation
Species: Macaca mulatta
Database: Gene Ontology annotations
Description: The initiating cycle of an action potential. In vertebrate neurons this typically occurs at an axon hillock. Not all initiated axon potentials propagate.
Identifier: GO:0099610
Synonyms: action potential firing; action potential triggering
Parent terms: is a action potential
Aspect: biological process
Evidence codes: IEA electronic annotation

Genes annotated directly (1):
- SCN11A (sodium voltage-gated channel alpha subunit 11): involved in, IEA
